regulation of pyruvate kinase activity (GO:1903302)
Homo sapiens, miEAA, GO Annotations indirect mature

microRNAs (1):
- hsa-miR-93-3p
